Granzyme B (GZMB)
Therapeutic Target Database, literature-reported target

Gene: GZMB
Synonyms: Tcell serine protease 13E; SECT; Lymphocyte protease; Human lymphocyte protein; Granzyme2; GZMB; Fragmentin2; Cytotoxic Tlymphocyte proteinase 2; Cathepsin Glike 1; CTSGL1; CTLA1; C11
Class: Peptidase
EC number: EC 3.4.21.79
Function: This enzyme is necessary for target cell lysis in cell- mediated immune responses. It cleaves after Asp. Seems to be linked to an activation cascade of caspases (aspartate-specific cysteine proteases) responsible for apoptosis execution. Cleaves caspase-3, -7, -9and 10 to give rise to active enzymes mediating apoptosis.

Drugs by highest clinical status
Investigative: VDA-1124 (inhibitor); PMID12127536C20  (inhibitor)
